Organism: Canis lupus familiaris
Source: Gene Ontology annotations
Aspect: biological process
Evidence codes: IEA electronic annotation

Genes annotated directly (3):
- TIFAB (TIFA inhibitor): involved in, IEA
- NPR2 (natriuretic peptide receptor 2): involved in, IEA
- NEUROG1 (neurogenin 1): involved in, IEA

Further genes annotated to more specific terms (1):
NIPBL

GO term: genitalia morphogenesis
The process in which the anatomical structures of genitalia are generated and organized. The genitalia are the organs of reproduction or generation, external and internal.
Identifier: GO:0035112
Parent terms: is a developmental process involved in reproduction; is a animal organ morphogenesis; part of genitalia development
Child terms with annotated genes: external genitalia morphogenesis (1)
